Organism: Mus musculus
Source: MSigDB 2026.2.Mm, GO biological process

Members (8):
Gas6, Ch25h, Cts3, BC051665, Ctsm, Cts8, Nectin2, Ctsj

Gene list: GOBP_MEMBRANE_FUSION_INVOLVED_IN_VIRAL_ENTRY_INTO_HOST_CELL
membrane fusion involved in viral entry into host cell
Exact source: GO:0039663
